# cone-rod dystrophy 16

Organism: Homo sapiens
Source: Alliance of Genome Resources disease annotations
Evidence codes: IAGP association of genotype and phenotype; IEA electronic annotation

A cone-rod dystrophy that has material basis in homozygous or compound heterozygous mutation in the C8ORF37 gene on chromosome 8q22.

Associated genes (1):
- CFAP418 (cilia and flagella associated protein 418): implicated, IAGP | implicated via orthology, IEA based on Cfap418 (Mmu)

Identifier: DOID:0111022
Synonyms: CORD16
Parent terms: is a cone-rod dystrophy; is a retinitis pigmentosa
